# BCL2L1-AS1

Organism: Homo sapiens
Source: Enrichr library lncHUB lncRNA Co-Expression
Set type: genes whose expression correlates most with the named gene across public RNA-seq samples
Resource: https://amp.pharm.mssm.edu/lnchub/

Genes (100):
- ADAM20 (ADAM metallopeptidase domain 20)
- AGO3 (argonaute RISC catalytic component 3)
- ALMS1 (ALMS1 centrosome and basal body associated protein)
- ANKAR (ankyrin and armadillo repeat containing)
- ANKRD36 (ankyrin repeat domain 36)
- ANKRD36B (ankyrin repeat domain 36B)
- ANKRD36C (ankyrin repeat domain 36C)
- ANKRD61 (ankyrin repeat domain 61)
- ARL13A (ARF like GTPase 13A)
- ATAD2B (ATPase family AAA domain containing 2B)
- BAZ2B (bromodomain adjacent to zinc finger domain 2B)
- BDP1 (BDP1 general transcription factor IIIB subunit)
- BIRC6 (baculoviral IAP repeat containing 6)
- BLTP1 (bridge-like lipid transfer protein family member 1)
- BRWD1 (bromodomain and WD repeat domain containing 1)
- C11orf65 (chromosome 11 open reading frame 65)
- CCDC7 (coiled-coil domain containing 7)
- DGKH (diacylglycerol kinase eta)
- FSIP2 (fibrous sheath interacting protein 2)
- GCNT7 (glucosaminyl (N-acetyl) transferase family member 7)
- GDAP2 (ganglioside induced differentiation associated protein 2)
- GJA9 (gap junction protein alpha 9)
- GLIPR1L1 (GLIPR1 like 1)
- GPR18 (G protein-coupled receptor 18)
- GPR52 (G protein-coupled receptor 52)
- GPR82 (G protein-coupled receptor 82)
- HAPSTR1 (HUWE1 associated protein modifying stress responses)
- HELZ (helicase with zinc finger)
- INO80D (INO80 complex subunit D)
- INTS6 (integrator complex subunit 6)
- KCNRG (potassium channel regulator)
- KMT2C (lysine methyltransferase 2C)
- LCOR (ligand dependent nuclear receptor corepressor)
- MAK (male germ cell associated kinase)
- MAP3K2 (mitogen-activated protein kinase kinase kinase 2)
- MBD5 (methyl-CpG binding domain protein 5)
- MYSM1 (Myb like, SWIRM and MPN domains 1)
- N4BP2L2 (NEDD4 binding protein 2 like 2)
- NEBL (nebulette)
- NFAT5 (nuclear factor of activated T cells 5)
- NHLRC2 (NHL repeat containing 2)
- NKTR (natural killer cell triggering receptor)
- NOTCH2NLA (notch 2 N-terminal like A)
- NUFIP2 (nuclear FMR1 interacting protein 2)
- OCLM
- OR1L6 (olfactory receptor family 1 subfamily L member 6)
- PBOV1 (prostate and breast cancer overexpressed 1)
- PHC3 (polyhomeotic homolog 3)
- PLEKHA3 (pleckstrin homology domain containing A3)
- POU5F2 (POU domain class 5, transcription factor 2)
- PRSS48 (serine protease 48)
- PUS7L (pseudouridine synthase 7 like)
- RASA2 (RAS p21 protein activator 2)
- RBM12B (RNA binding motif protein 12B)
- RC3H1 (ring finger and CCCH-type domains 1)
- SHPRH (SNF2 histone linker PHD RING helicase)
- SLC60A2 (solute carrier family 60 member 2)
- SLC9C1 (solute carrier family 9 member C1)
- SMG1 (SMG1 nonsense mediated mRNA decay associated PI3K related kinase)
- SPATA31G1 (SPATA31 subfamily G member 1)
- SPDYE1 (speedy/RINGO cell cycle regulator family member E1)
- SPDYE16 (speedy/RINGO cell cycle regulator family member E16)
- SPDYE5 (speedy/RINGO cell cycle regulator family member E5)
- SPMIP2 (sperm microtubule inner protein 2)
- TAS2R13 (taste 2 receptor member 13)
- TAS2R19 (taste 2 receptor member 19)
- TAS2R20 (taste 2 receptor member 20)
- TAS2R3 (taste 2 receptor member 3)
- TAS2R30 (taste 2 receptor member 30)
- TAS2R31 (taste 2 receptor member 31)
- TAS2R4 (taste 2 receptor member 4)
- TAS2R46 (taste 2 receptor member 46)
- TAS2R50 (taste 2 receptor member 50)
- TNRC6B (trinucleotide repeat containing adaptor 6B)
- TRIM13 (tripartite motif containing 13)
- TYW5 (tRNA-yW synthesizing protein 5)
- UBN2 (ubinuclein 2)
- USF3 (upstream transcription factor family member 3)
- USP45 (ubiquitin specific peptidase 45)
- VMP1 (vacuole membrane protein 1)
- VPS13A (vacuolar protein sorting 13 homolog A)
- VPS13B (vacuolar protein sorting 13 homolog B)
- VPS13C (vacuolar protein sorting 13 homolog C)
- WDR74 (WD repeat domain 74)
- ZBED6 (zinc finger BED-type containing 6)
- ZBTB20 (zinc finger and BTB domain containing 20)
- ZBTB37 (zinc finger and BTB domain containing 37)
- ZNF124 (zinc finger protein 124)
- ZNF207 (zinc finger protein 207)
- ZNF451 (zinc finger protein 451)
- ZNF460 (zinc finger protein 460)
- ZNF484 (zinc finger protein 484)
- ZNF518A (zinc finger protein 518A)
- ZNF717 (zinc finger protein 717)
- ZNF782 (zinc finger protein 782)
- ZNF808 (zinc finger protein 808)
- ZNF81 (zinc finger protein 81)
- ZNF852 (zinc finger protein 852)
- ZNF891 (zinc finger protein 891)
- ZNF91 (zinc finger protein 91)
